Structure: testis mesenchyme
Species: Mus musculus
Database: Alliance of Genome Resources curated wild-type expression
Identifier: EMAPA:35858
Parent terms: is a male reproductive system mesenchyme; part of testis
Aspect: anatomical structure

Genes expressed here (48):
- Ar (androgen receptor): (TS25, immunohistochemistry) PMID:11735006
- Armcx3 (armadillo repeat containing, X-linked 3): (TS21, RNA in situ) PMID:16844427
- Bgn (biglycan): (TS23, RNA in situ) PMID:12799472
- Bsg (basigin): (TS23, RNA in situ) PMID:9639355
- Cbln1 (cerebellin 1 precursor protein): (TS21, RNA in situ) PMID:14595844
- Ccnd3 (cyclin D3): (TS22, RNA in situ) PMID:11044607
- Cdh1 (cadherin 1): (TS21, immunohistochemistry) PMID:10395010
- Cdh11 (cadherin 11): (TS22, RNA in situ) PMID:11044607
- Clca3a2 (chloride channel accessory 3A2): (TS21, RNA in situ) PMID:14595844
- Col4a1 (collagen, type IV, alpha 1): (TS21, RNA in situ) PMID:14595844
- Fbln1 (fibulin 1): (TS21, RNA in situ) PMID:8850569
- Fgf7 (fibroblast growth factor 7): (TS24, RNA in situ) PMID:7655084; (TS22, RNA in situ) PMID:7655084
- Fgfr2 (fibroblast growth factor receptor 2): (TS24, RNA in situ) PMID:7655084; (TS22, RNA in situ) PMID:7655084
- Fn1 (fibronectin 1): (TS24, immunohistochemistry) PMID:8937746; (TS21, RNA in situ) PMID:14595844
- Gata4 (GATA binding protein 4): (TS23, RNA in situ) PMID:20041118
- Gcna (germ cell nuclear acidic protein): (TS22, immunohistochemistry) PMID:9291464
- Gnas (GNAS complex locus): (TS21, RNA in situ) PMID:14595844
- Golga2 (golgin A2): (TS22, RNA in situ) PMID:11044607
- Gpc3 (glypican 3): (TS22, RNA in situ) PMID:11044607; (TS21, RNA in situ) PMID:16844427
- Grn (granulin): (TS24, RNA in situ) PMID:12889069
- Hax1 (HCLS1 associated X-1): (TS21, RNA in situ) PMID:14595844
- Hmgn2 (high mobility group nucleosomal binding domain 2): (TS25, RNA in situ) PMID:9727833
- Hoxd9 (homeobox D9): (TS22, RNA in situ) PMID:2569970
- Igfbp3 (insulin-like growth factor binding protein 3): (TS22, RNA in situ) PMID:11044607
- Ing4 (inhibitor of growth family, member 4): (TS21, RNA in situ) PMID:14595844
- Jag1 (jagged 1): (TS22, RNA in situ) PMID:9108364
- Kif1b (kinesin family member 1B): (TS22, RNA in situ) PMID:11044607
- Lhx9 (LIM homeobox protein 9): (TS21, RNA in situ) PMID:10706291
- Mest (mesoderm specific transcript): (TS21, RNA in situ) PMID:14595844
- Mfge8 (milk fat globule EGF and factor V/VIII domain containing): (TS21, RNA in situ) PMID:10960788
- Msn (moesin): (TS21, RNA in situ) PMID:14595844
- Nid2 (nidogen 2): (TS22, RNA in situ) PMID:12243745
- Nr2f2 (nuclear receptor subfamily 2, group F, member 2): (TS22, RNA in situ) PMID:11044607
- Pbx1 (pre B cell leukemia homeobox 1): (TS22, immunohistochemistry) PMID:11118899
- Pdgfra (platelet derived growth factor receptor, alpha polypeptide): (TS22, RNA in situ) PMID:11044607
- Peg10 (paternally expressed 10): (TS22, RNA in situ) PMID:11044607
- Pja1 (praja ring finger ubiquitin ligase 1): (TS22, RNA in situ) PMID:11044607
- Schip1 (schwannomin interacting protein 1): (TS23, RNA in situ) PMID:21267068
- Scube1 (signal peptide, CUB domain, EGF-like 1): (TS21, RNA in situ) PMID:11087664
- Sostdc1 (sclerostin domain containing 1): (TS21, RNA in situ) PMID:16844427
- Sulf2 (sulfatase 2): (TS21, RNA in situ) PMID:16844427
- Tcf21 (transcription factor 21): (TS21, RNA in situ) PMID:9545521
- Tfcp2 (transcription factor CP2): (TS22, immunohistochemistry) PMID:27612612
- Tpm1 (tropomyosin 1, alpha): (TS21, RNA in situ) PMID:14595844
- Trim35 (tripartite motif-containing 35): (TS22, RNA in situ) PMID:11044607
- Wt1 (WT1 transcription factor): (TS21, immunohistochemistry) PMID:9879712
- Yy1 (YY1 transcription factor): (TS22, immunohistochemistry) PMID:27612612
- Zfp748 (zinc finger protein 748): (TS21, RNA in situ) PMID:18588511
